# antigen processing and presentation of peptide antigen

Organism: Rattus norvegicus
Source: Gene Ontology annotations
Aspect: biological process
Evidence codes: ISO sequence orthology; ISS sequence or structural similarity

The process in which an antigen-presenting cell expresses peptide antigen in association with an MHC protein complex on its cell surface, including proteolysis and transport steps for the peptide antigen both prior to and following assembly with the MHC protein complex. The peptide antigen is typically, but not always, processed from an endogenous or exogenous protein.

Genes annotated directly (5):
- Ctsl (cathepsin L): involved in, ISS; ISO
- Ctss (cathepsin S): involved in, ISO
- RT1-Ba (RT1 class II, locus Ba): acts upstream of or within, ISO
- RT1-Bb (RT1 class II, locus Bb): acts upstream of or within, ISO
- Slc11a1 (solute carrier family 11 member 1): acts upstream of or within, ISO

Further genes annotated to more specific terms (49):
Ap3b1 Azgp1 B2m Calr Cd74 Clec4a Clec4a3 Ctse Erap1 Fcer1g Fcgr1a Fcgr2a Fcgr2b H2-m10.6l H60al Ide Ifi30 Lgmn LOC120093164 LOC134481532 Marchf1 Marchf8 Mfsd6 Mpeg1 Pdia3
Pikfyve Raet1l Raet1ll1 RT1-A RT1-A2 RT1-B RT1-CE16 RT1-CE5 RT1-Da RT1-Db1 RT1-DMa RT1-DMb RT1-DOa RT1-Ha RT1-M1-5 RT1-M2 RT1-M3-1 RT1-M6-2 Tap1 Tap2 Tapbp Tapbpl Traf6 Unc93b1

Identifier: GO:0048002
Synonyms: antigen presentation, peptide antigen; peptide antigen processing and presentation
Parent terms: is a antigen processing and presentation
Child terms with annotated genes: antigen processing and presentation of peptide antigen via MHC class Ib (16); antigen processing and presentation of peptide antigen via MHC class I (30); antigen processing and presentation of exogenous peptide antigen (33); antigen processing and presentation of endogenous peptide antigen (21); antigen processing and presentation of peptide antigen via MHC class II (23); peptide antigen assembly with MHC protein complex (14); peptide antigen transport (2); peptide antigen stabilization (1)
